Intestinal Fistula
Rattus norvegicus, Rat Genome Database disease ontology annotations

An abnormal anatomical passage between the INTESTINE, and another segment of the intestine or other organs. External intestinal fistula is connected to the SKIN (enterocutaneous fistula). Internal intestinal fistula can be connected to a number of organs, such as STOMACH (gastrocolic fistula), the BILIARY TRACT (cholecystoduodenal fistula), or the URINARY BLADDER of the URINARY TRACT (colovesical fistula). Risk factors include inflammatory processes, cancer, radiation treatment, and surgical misadventures (MEDICAL ERRORS).

Identifier: DOID:9001015
Synonyms: Cholecystoduodenal Fistula; Colovesical Fistula; Enterocutaneous Fistula
Parent terms: is a intestinal disease; is a Digestive System Fistula
Child terms with annotated genes: anal fistula (4)
Evidence codes: IEP expression pattern

Genes annotated directly (1):
- Arg1 (arginase 1): IEP PMID:12654563

Further genes annotated to more specific terms (4):
Sall1, Alx4, Fgd1, Tmem208
